# mitochondrial complex IV deficiency nuclear type 9

Organism: Mus musculus
Source: Alliance of Genome Resources disease annotations
Evidence codes: IEA electronic annotation

A COX deficiency, infantile mitochondrial myopathy that has material basis in homozygous mutation in the COA5 gene on chromosome 2q11.

Associated genes (1):
- Coa5 (cytochrome C oxidase assembly factor 5): implicated via orthology, IEA based on COA5 (Hsa)

Identifier: DOID:0080359
Synonyms: CEMCOX3; fatal infantile cardioencephalomyopathy due to cytochrome c oxidase (COX) deficiency-3; fatal infantile cardioencephalomyopathy due to cytochrome c oxidase deficiency 3; MC4DN9
Parent terms: is a COX deficiency, infantile mitochondrial myopathy; is a autosomal recessive disease
